ZFAS1 (Homo sapiens): relations recorded in curated interaction databases

ZFAS1 interacts with TRIM25 (BioGRID) [PMID 29117863].